Phenotype: increased minichromosome loss during meiotic cell cycle
Species: Schizosaccharomyces pombe
Database: PomBase single-locus phenotype annotations
Description: A cell phenotype in which minichromosomes are lost at a higher frequency than normal during the meiotic cell cycle. Minichromosome loss occurs when one or both daughter cells do not inherit copies of a minichromosome from the mother cell, and may result from failure of minichromosome replication or segregation.
Identifier: FYPO:0001860
Parent terms: is a increased minichromosome loss
Child terms with annotated genes: increased minichromosome loss upon segregation during meiotic cell cycle (1)

Genes whose perturbation gives this phenotype (1):
- ubr11 (ubiquitin-protein ligase E3 Ubr11): ubr11delta (deletion, cell growth assay) PMID:23348717

Further genes annotated to more specific terms (1):
- dis2 (type 1 serine/threonine-protein phosphatase catalytic subunit Dis2)
